Organism: Homo sapiens
Source: Harmonizome dataset GeneRIF Biological Term Annotations
Set type: biological term
Association: gene-biological term associations from literature-supported statements describing functions of genes
Measurement: association by literature curation

Genes (75):
- SLC2A1 (solute carrier family 2 member 1)
- SPG11 (SPG11 vesicle trafficking associated, spatacsin)
- TIMP1 (TIMP metallopeptidase inhibitor 1)
- ESR1 (estrogen receptor 1)
- ARHGAP18 (Rho GTPase activating protein 18)
- NR3C1 (nuclear receptor subfamily 3 group C member 1)
- TPM3 (tropomyosin 3)
- PRNP (prion protein (Kanno blood group))
- MGMT (O-6-methylguanine-DNA methyltransferase)
- MFN2 (mitofusin 2)
- SELPLG (selectin P ligand)
- DYSF (dysferlin)
- MMP3 (matrix metallopeptidase 3)
- POLR3B (RNA polymerase III subunit B)
- PRKN (parkin RBR E3 ubiquitin protein ligase)
- GRN (granulin precursor)
- MECP2 (methyl-CpG binding protein 2)
- TNNI3 (troponin I3, cardiac type)
- RSRC1 (arginine and serine rich coiled-coil 1)
- FHL1 (four and a half LIM domains 1)
- CRP (C-reactive protein)
- HLA-DRB1 (major histocompatibility complex, class II, DR beta 1)
- BRCA2 (BRCA2 DNA repair associated)
- APOC1 (apolipoprotein C1)
- MX1 (MX dynamin like GTPase 1)
- MAPT (microtubule associated protein tau)
- GJB2 (gap junction protein beta 2)
- VLDLR (very low density lipoprotein receptor)
- HCRT (hypocretin neuropeptide precursor)
- NUBPL (NUBP iron-sulfur cluster assembly factor, mitochondrial)
- MPZL1 (myelin protein zero like 1)
- HLA-B (major histocompatibility complex, class I, B)
- SELP (selectin P)
- CASP8 (caspase 8)
- FMR1 (fragile X messenger ribonucleoprotein 1)
- POMT1 (protein O-mannosyltransferase 1)
- POLR3A (RNA polymerase III subunit A)
- SELENON (selenoprotein N)
- SLC25A15 (solute carrier family 25 member 15)
- ALDH5A1 (aldehyde dehydrogenase 5 family member A1)
- HTR1A (5-hydroxytryptamine receptor 1A)
- BRCA1 (BRCA1 DNA repair associated)
- APOE (apolipoprotein E)
- RPS6KA3 (ribosomal protein S6 kinase A3)
- PLP1 (proteolipid protein 1)
- ENO2 (enolase 2)
- FAS (Fas cell surface death receptor)
- MKI67 (marker of proliferation Ki-67)
- HLA-G (major histocompatibility complex, class I, G)
- MMP9 (matrix metallopeptidase 9)
- TBXT (T-box transcription factor T)
- GTPBP3 (GTP binding protein 3, mitochondrial)
- HAX1 (HCLS1 associated protein X-1)
- LAMA2 (laminin subunit alpha 2)
- ALK (ALK receptor tyrosine kinase)
- FA2H (fatty acid 2-hydroxylase)
- IL13RA2 (interleukin 13 receptor subunit alpha 2)
- COL4A1 (collagen type IV alpha 1 chain)
- TTR (transthyretin)
- SUCLG1 (succinate-CoA ligase GDP/ADP-forming subunit alpha)
- POLG (DNA polymerase gamma, catalytic subunit)
- SERPINB3 (serpin family B member 3)
- SLC16A2 (solute carrier family 16 member 2)
- LMNA (lamin A/C)
- NDUFAF2 (NADH:ubiquinone oxidoreductase complex assembly factor 2)
- MYOT (myotilin)
- NOTCH3 (notch receptor 3)
- CLCN1 (chloride voltage-gated channel 1)
- SORL1 (sortilin related receptor 1)
- PCLO (piccolo presynaptic cytomatrix protein)
- TIMP2 (TIMP metallopeptidase inhibitor 2)
- SOD1 (superoxide dismutase 1)
- CXCR4 (C-X-C motif chemokine receptor 4)
- AFP (alpha fetoprotein)
- GZMB (granzyme B)

Set: mri
